Organism: Homo sapiens
Source: PTMsigDB
Category: kinase substrate sites curated by PhosphoSitePlus

Substrates and sites (10):
- MEF2C (myocyte enhancer factor 2C): S387
- ETS1 (ETS proto-oncogene 1, transcription factor): T38
- FOS (Fos proto-oncogene, AP-1 transcription factor subunit): T232; S32
- DLG1 (discs large MAGUK scaffold protein 1): S158
- MEF2A (myocyte enhancer factor 2A): T319; S355; T312
- PML (PML nuclear body scaffold): S403; T409
- MAP2K5 (mitogen-activated protein kinase kinase 5): S149; S129; S137; S142
- MYC (MYC proto-oncogene, bHLH transcription factor): S62
- SGK1 (serum/glucocorticoid regulated kinase 1): S78
- MAPK7 (mitogen-activated protein kinase 7): S774; S772; S770; T733; S731; S496; S421; T28; S433

Kinase: ERK5/MAPK7
